Organism: Gallus gallus
Source: Gene Ontology annotations
Aspect: molecular function
Evidence codes: IEA electronic annotation

Genes annotated directly (2):
- ATP11A (ATPase phospholipid transporting 11A): enables, IEA
- ATP8A1 (ATPase phospholipid transporting 8A1): enables, IEA

GO term: phosphatidylserine flippase activity
Catalysis of the movement of phosphatidylserine from the exoplasmic to the cytosolic leaflet of a membrane, using energy from the hydrolysis of ATP.
Identifier: GO:0140346
Synonyms: phosphatidylserine flippase activity (exoplasmic to cytosolic leaflet)
Parent terms: is a aminophospholipid flippase activity; is a glycerophospholipid flippase activity
